photoreceptor cell development
Mus musculus, Gene Ontology annotations

Development of a photoreceptor, a cell that responds to incident electromagnetic radiation, particularly visible light.

Identifier: GO:0042461
Synonyms: photoreceptor morphogenesis
Parent terms: is a neuron development; part of photoreceptor cell differentiation
Child terms with annotated genes: photoreceptor cell morphogenesis (9); photoreceptor cell outer segment organization (17); eye photoreceptor cell development (46)
Aspect: biological process
Evidence codes: IMP mutant phenotype

Genes annotated directly (5):
- Rp1 (retinitis pigmentosa 1 (human)): involved in, IMP PMID:16126734
- Fam151b (family with sequence similarity 151, member B): involved in, IMP PMID:31949211
- Rp1l1 (retinitis pigmentosa 1 homolog like 1): involved in, IMP PMID:19657028
- Arl3 (ADP-ribosylation factor-like 3): involved in, IMP PMID:16565502
- Tug1 (taurine upregulated gene 1): acts upstream of or within, IMP PMID:15797018

Further genes annotated to more specific terms (63):
- Pde6c (phosphodiesterase 6C, cGMP specific, cone, alpha prime)
- Rpgr (retinitis pigmentosa GTPase regulator)
- Mir96 (microRNA 96)
- Nrl (neural retina leucine zipper gene)
- Rorb (RAR-related orphan receptor beta)
- Prdm1 (PR domain containing 1, with ZNF domain)
- Bbs4 (Bardet-Biedl syndrome 4)
- Pdgfb (platelet derived growth factor subunit B)
- Pax6 (paired box 6)
- Tulp1 (TUB like protein 1)
- Bbs1 (Bardet-Biedl syndrome 1)
- Th (tyrosine hydroxylase)
- Nphp1 (nephronophthisis 1 (juvenile) homolog (human))
- Crb2 (crumbs family member 2)
- Rom1 (rod outer segment membrane protein 1)
- Mfrp (membrane frizzled-related protein)
- Fscn2 (fascin actin-bundling protein 2)
- Mir182 (microRNA 182)
- Cngb1 (cyclic nucleotide gated channel beta 1)
- Mir124a-1 (microRNA 124a-1)
- Alms1 (ALMS1, centrosome and basal body associated)
- Mir124a-2 (microRNA 124a-2)
- Ntrk2 (neurotrophic tyrosine kinase, receptor, type 2)
- Pcare (photoreceptor cilium actin regulator)
- Samd11 (sterile alpha motif domain containing 11)
- Dio3 (deiodinase, iodothyronine type III)
- Gnat2 (G protein subunit alpha transducin 2)
- Mfsd2a (MFSD2 lysolipid transporter A, lysophospholipid)
- Cabp4 (calcium binding protein 4)
- Gngt1 (guanine nucleotide binding protein (G protein), gamma transducing activity polypeptide 1)
- Samd7 (sterile alpha motif domain containing 7)
- Prcd (photoreceptor disc component)
- Ift56 (intraflagellar transport 56)
- Prph2 (peripherin 2)
- Cfh (complement component factor h)
- Trpm1 (transient receptor potential cation channel, subfamily M, member 1)
- Naglu (alpha-N-acetylglucosaminidase (Sanfilippo disease IIIB))
- Ccdc66 (coiled-coil domain containing 66)
- Hcn1 (hyperpolarization activated cyclic nucleotide gated potassium channel 1)
- Cdhr1 (cadherin-related family member 1)
- Grk1 (G protein-coupled receptor kinase 1)
- Olfm3 (olfactomedin 3)
- Cfap418 (cilia and flagella associated protein 418)
- Rpgrip1 (retinitis pigmentosa GTPase regulator interacting protein 1)
- Tmem216 (transmembrane protein 216)
- Cnga3 (cyclic nucleotide gated channel alpha 3)
- Ift140 (intraflagellar transport 140)
- Rabl2 (RAB, member RAS oncogene family-like 2)
- Vegfa (vascular endothelial growth factor A)
- Rdh13 (retinol dehydrogenase 13 (all-trans and 9-cis))
- Gnat1 (G protein subunit alpha transducin 1)
- Prkci (protein kinase C, iota)
- Thy1 (thymus cell antigen 1, theta)
- Nr2e3 (nuclear receptor subfamily 2, group E, member 3)
- Cep290 (centrosomal protein 290)
- Mir183 (microRNA 183)
- Crb1 (crumbs family member 1, photoreceptor morphogenesis associated)
- Ift20 (intraflagellar transport 20)
- Bhlhe23 (basic helix-loop-helix family, member e23)
- Nphp4 (nephronophthisis 4 (juvenile) homolog (human))
- Dzank1 (double zinc ribbon and ankyrin repeat domains 1)
- Tmem67 (transmembrane protein 67)
- Ahi1 (Abelson helper integration site 1)
